Organism: Homo sapiens
Source: miEAA, GO Annotations indirect mature

microRNAs (23):
hsa-miR-520g-3p, hsa-miR-4772-3p, hsa-miR-938, hsa-miR-527, hsa-miR-6741-5p, hsa-miR-548q, hsa-miR-3157-3p, hsa-miR-548s, hsa-miR-4793-5p, hsa-miR-1915-5p, hsa-miR-6886-3p, hsa-miR-518a-5p, hsa-miR-2276-3p, hsa-miR-4527, hsa-miR-3926, hsa-miR-3677-5p, hsa-miR-4312, hsa-miR-6503-5p, hsa-miR-8063, hsa-miR-874-3p, hsa-miR-34c-5p, hsa-miR-4796-3p, hsa-miR-520h

microRNA set: tubulin complex (GO:0045298)
